Gene set: PMC10145676__F1
Species: Homo sapiens
Database: Harmonizome dataset PFOCR Pathway Figure Associations 2024
Description: Main metabolic pathways related to myo-inositol transformation inside the cell (Pathway Figure Optical Character Recognition, )
Study: PMC10145676
Link: https://pfocr.wikipathways.org/figures/PMC10145676__F1.html
Set type: pathway
Association: protein-pathway associations extracted from figures in published literature
Measurement: association by literature curation

Genes (8):
- INPP1 (inositol polyphosphate-1-phosphatase)
- IP6K1 (inositol hexakisphosphate kinase 1)
- IP6K2 (inositol hexakisphosphate kinase 2)
- IP6K3 (inositol hexakisphosphate kinase 3)
- IPMK (inositol polyphosphate multikinase)
- ISYNA1 (inositol-3-phosphate synthase 1)
- PDK1 (pyruvate dehydrogenase kinase 1)
- PTEN (phosphatase and tensin homolog)
